Organism: Candida albicans SC5314
Source: Gene Ontology annotations
Aspect: biological process
Evidence codes: IC inferred by curator; IDA direct assay; IEA electronic annotation; IMP mutant phenotype; TAS traceable author statement

Genes annotated directly (11):
- OCA1 (putative tyrosine protein phosphatase): acts upstream of or within, TAS PMID:18708562
- OCA6 (protein-tyrosine-phosphatase): acts upstream of or within, TAS PMID:18708562
- PTC6 (type 2C protein phosphatase): acts upstream of or within, IDA PMID:20033882; IEA
- PTC4 (type 2C protein phosphatase): acts upstream of or within, IDA PMID:20014041
- PTC8 (Ptc8p): acts upstream of or within, IC PMID:19049858
- PSY2 (Psy2p): acts upstream of or within, IMP PMID:21890819
- PPG1 (putative serine/threonine-protein kinase): acts upstream of or within, IDA PMID:25326520; IMP PMID:25326520
- PTC2 (type 2C protein phosphatase): acts upstream of or within, IDA PMID:20641018; IEA
- PPH3 (phosphoprotein phosphatase PP4 catalytic subunit): acts upstream of or within, IMP PMID:21890819
- SIW14 (putative tyrosine protein phosphatase): acts upstream of or within, TAS PMID:18708562
- PPZ1 (salt homeostasis regulator): acts upstream of or within, IDA PMID:27578752; IDA PMID:22343349

Genes annotated directly: acts upstream of or within, IEA (11):
- CAALFM_C104640WA (triacylglycerol lipase)
- CAALFM_C700840CA (tyrosine/serine/threonine protein phosphatase)
- CDC14 (phosphoprotein phosphatase)
- CPP1 (tyrosine/serine/threonine protein phosphatase)
- MIH1 (putative tyrosine protein phosphatase)
- PPS1 (Pps1p)
- PTC1 (type 2C protein phosphatase)
- PTC5 (type 2C protein phosphatase)
- PTP1 (tyrosine protein phosphatase)
- TEP1 (putative phosphatidylinositol-3,4,5-trisphosphate 3-phosphatase)
- YVH1 (tyrosine protein phosphatase)

Shown not to apply (1):
- PHO15 (4-nitrophenylphosphatase): acts upstream of or within, IDA PMID:30304493

Further genes annotated to more specific terms (2):
PTP2 PTP3

GO term: protein dephosphorylation
The process of removing one or more phosphoric residues from a protein.
Identifier: GO:0006470
Synonyms: protein amino acid dephosphorylation
Parent terms: is a dephosphorylation; is a protein modification process
Child terms with annotated genes: peptidyl-tyrosine dephosphorylation (2)
